GO term: high-density lipoprotein particle assembly
Species: Gallus gallus
Database: Gene Ontology annotations
Description: The non-covalent aggregation and arrangement of proteins and lipids to form a high-density lipoprotein particle.
Identifier: GO:0034380
Synonyms: HDL assembly
Parent terms: is a plasma lipoprotein particle assembly
Aspect: biological process
Evidence codes: IEA electronic annotation

Genes annotated directly (2):
- ABCA1 (ATP binding cassette subfamily A member 1): involved in, IEA
- APOA1 (apolipoprotein AI): involved in, IEA
